Gene list: Wheezing
Species: Homo sapiens
Database: Harmonizome dataset DisGeNET Gene-Phenotype Associations
Link: https://www.disgenet.org/browser/0/1/0/C0043144
Set type: phenotype
Association: gene-phenotype associations curated from genetic association studies
Measurement: genetic association by data aggregation from genome-wide association and other genetic association studies

Genes (129):
- ABO (ABO, alpha 1-3-N-acetylgalactosaminyltransferase and alpha 1-3-galactosyltransferase)
- ACE (angiotensin I converting enzyme)
- ADA (adenosine deaminase)
- ADAM33 (ADAM metallopeptidase domain 33)
- ADRB2 (adrenoceptor beta 2)
- AGXT (alanine--glyoxylate aminotransferase)
- ALOX12 (arachidonate 12-lipoxygenase, 12S type)
- BDNF (brain derived neurotrophic factor)
- CAT (catalase)
- CCL2 (C-C motif chemokine ligand 2)
- CCL5 (C-C motif chemokine ligand 5)
- CCND1 (cyclin D1)
- CD14 (CD14 molecule)
- CDHR3 (cadherin related family member 3)
- CEL (carboxyl ester lipase)
- CFLAR (CASP8 and FADD like apoptosis regulator)
- CFTR (CF transmembrane conductance regulator)
- CHI3L1 (chitinase 3 like 1)
- CHUK (component of inhibitor of nuclear factor kappa B kinase complex)
- COL4A5 (collagen type IV alpha 5 chain)
- CRP (C-reactive protein)
- CTLA4 (cytotoxic T-lymphocyte associated protein 4)
- CXCL10 (C-X-C motif chemokine ligand 10)
- CXCL8 (C-X-C motif chemokine ligand 8)
- CYP1A1 (cytochrome P450 family 1 subfamily A member 1)
- CYP27B1 (cytochrome P450 family 27 subfamily B member 1)
- DNAH1 (dynein axonemal heavy chain 1)
- DPP10 (dipeptidyl peptidase like 10)
- EGF (epidermal growth factor)
- EIF2AK2 (eukaryotic translation initiation factor 2 alpha kinase 2)
- EPHX1 (epoxide hydrolase 1)
- FEV (FEV transcription factor, ETS family member)
- FLG (filaggrin)
- FTO (FTO alpha-ketoglutarate dependent dioxygenase)
- GABPA (GA binding protein transcription factor subunit alpha)
- GNPDA2 (glucosamine-6-phosphate deaminase 2)
- GSDMB (gasdermin B)
- GSTK1 (glutathione S-transferase kappa 1)
- GSTM1 (glutathione S-transferase mu 1)
- GSTM2 (glutathione S-transferase mu 2)
- GSTP1 (glutathione S-transferase pi 1)
- GSTT1 (glutathione S-transferase theta 1)
- HPGDS (hematopoietic prostaglandin D synthase)
- IFNG (interferon gamma)
- IFNL2 (interferon lambda 2)
- IKBKB (inhibitor of nuclear factor kappa B kinase subunit beta)
- IKZF3 (IKAROS family zinc finger 3)
- IL10 (interleukin 10)
- IL11 (interleukin 11)
- IL13 (interleukin 13)
- IL19 (interleukin 19)
- IL1B (interleukin 1 beta)
- IL1RAP (interleukin 1 receptor accessory protein)
- IL20 (interleukin 20)
- IL2RA (interleukin 2 receptor subunit alpha)
- IL3 (interleukin 3)
- IL31 (interleukin 31)
- IL33 (interleukin 33)
- IL33R (interleukin 33 receptor)
- IL4 (interleukin 4)
- IL4R (interleukin 4 receptor)
- IL5 (interleukin 5)
- IL6 (interleukin 6)
- IL9R (interleukin 9 receptor)
- INSRR (insulin receptor related receptor)
- ISG20 (interferon stimulated exonuclease gene 20)
- KLK15 (kallikrein related peptidase 15)
- KRT20 (keratin 20)
- LBR (lamin B receptor)
- LOC102723971 (lipocalin 1-like)
- MBL2 (mannose binding lectin 2)
- MC4R (melanocortin 4 receptor)
- MMP9 (matrix metallopeptidase 9)
- MS4A1 (membrane spanning 4-domains A1)
- MS4A3 (membrane spanning 4-domains A3)
- MTHFR (methylenetetrahydrofolate reductase)
- MUC5AC (mucin 5AC, oligomeric mucus/gel-forming)
- MUC7 (mucin 7, secreted)
- NFE2L2 (NFE2 like bZIP transcription factor 2)
- NFKBIA (NFKB inhibitor alpha)
- NFKBIB (NFKB inhibitor beta)
- NR3C1 (nuclear receptor subfamily 3 group C member 1)
- ORM1 (orosomucoid 1)
- ORMDL3 (ORMDL sphingolipid biosynthesis regulator 3)
- PARP9 (poly(ADP-ribose) polymerase family member 9)
- PHF11 (PHD finger protein 11)
- PM20D1 (peptidase M20 domain containing 1)
- PRF1 (perforin 1)
- PRKCA (protein kinase C alpha)
- PTGDR (prostaglandin D2 receptor)
- REN (renin)
- RNASE2 (ribonuclease A family member 2)
- RNASE3 (ribonuclease A family member 3)
- RRS1 (regulator of ribosome synthesis 1)
- SCGB1A1 (secretoglobin family 1A member 1)
- SCGB1D4 (secretoglobin family 1D member 4)
- SCNN1A (sodium channel epithelial 1 subunit alpha)
- SCNN1B (sodium channel epithelial 1 subunit beta)
- SCNN1G (sodium channel epithelial 1 subunit gamma)
- SERPINA1 (serpin family A member 1)
- SFTPA1 (surfactant protein A1)
- SLC27A5 (solute carrier family 27 member 5)
- SLC2A10 (solute carrier family 2 member 10)
- SLCO6A1 (solute carrier organic anion transporter family member 6A1)
- SMAD3 (SMAD family member 3)
- SMUG1 (single-strand-selective monofunctional uracil-DNA glycosylase 1)
- SPINK5 (serine peptidase inhibitor Kazal type 5)
- STAT6 (signal transducer and activator of transcription 6)
- TBXA2R (thromboxane A2 receptor)
- TGFB1 (transforming growth factor beta 1)
- TICAM1 (TIR domain containing adaptor molecule 1)
- TLR1 (toll like receptor 1)
- TLR10 (toll like receptor 10)
- TLR2 (toll like receptor 2)
- TLR3 (toll like receptor 3)
- TLR4 (toll like receptor 4)
- TLR6 (toll like receptor 6)
- TLR9 (toll like receptor 9)
- TMEM18 (transmembrane protein 18)
- TNF (tumor necrosis factor)
- TNFRSF13B (TNF receptor superfamily member 13B)
- TRIM69 (tripartite motif containing 69)
- TRIM9 (tripartite motif containing 9)
- TRPV1 (transient receptor potential cation channel subfamily V member 1)
- TRPV4 (transient receptor potential cation channel subfamily V member 4)
- TSLP (thymic stromal lymphopoietin)
- VDR (vitamin D receptor)
- VEGFA (vascular endothelial growth factor A)
- WDHD1 (WD repeat and HMG-box DNA binding protein 1)
